Gene set: hsa-miR-4285
Species: Homo sapiens
Database: Harmonizome dataset TargetScan Predicted Nonconserved microRNA Targets
Link: http://www.targetscan.org/cgi-bin/targetscan/vert_70/targetscan.cgi?mirg=hsa-miR-4285
Set type: microRNA
Association: target gene-microRNA associations predicted using nonconserved miRNA seed sequences
Measurement: association by computational motif search

Genes (20):
JRK, CYP27C1, PDX1, TELO2, DAPK3, CHCHD10, ADAP1, HOXB13, RGMA, CAMK2B, SLC12A5, NDEL1, EXOG, KCNAB3, SYT3, ANKS1B, POU2F1, PROSER2, OLIG1, NKX3-2
